malate-aspartate shuttle
Saccharomyces cerevisiae S288C, Gene Ontology annotations

The process of transferring reducing equivalents from NADH in the cytosol to the mitochondria via malate. Cytosolic aspartate aminotransferase converts aspartate to oxaloacetate, and cytosolic malate dehydrogenase uses NADH to convert oxaloacetate to malate in the cytosol; the malate-alpha-ketoglutarate carrier then transports the malate into the mitochondria where mitochondrial malate dehydrogenase uses NAD to convert malate back to oxaloacetate; the electrons on the reduced NADH are then available for use in the electron transport chain; mitochondrial aspartate aminotransferase converts oxaloacetate to aspartate, and the glutamate-aspartate carrier transports the aspartate back to the cytosol to complete the cycle.

Identifier: GO:0043490
Synonyms: malate aspartate shuttle; malate/aspartate shuttle; malate:aspartate shuttle
Parent terms: is a NAD+ metabolic process
Aspect: biological process
Evidence codes: IBA biological aspect of ancestor

Genes annotated directly (3):
- AGC1 (citrin): involved in, IBA
- ODC2 (mitochondrial 2-oxodicarboxylate carrier): involved in, IBA
- ODC1 (mitochondrial 2-oxodicarboxylate carrier): involved in, IBA
